Organism: Mus musculus
Source: miEAA, miRWalk Organs mature

microRNAs (2):
- mmu-miR-223-3p
- mmu-miR-25-3p

microRNA set: Erythroblasts
